Relations of Homo sapiens CRYBB2P1 in curated interaction databases, through Pathway Commons

CRYBB2P1 interacts with HNRNPL (BioGRID) [PMID 28611215].